Relations of Homo sapiens UNKL in curated interaction databases, through Pathway Commons

UNKL interacts with AHCYL2 (IntAct/BioGRID) [PMID 26186194, 28514442, 33961781]; APOBEC3C (BioGRID) [PMID 34133714]; ATN1 (IntAct) [PMID 32814053]; ATXN1L (IntAct/BioGRID) [PMID 32296183]; BAG3 (IntAct/BioGRID) [PMID 32296183]; BAG4 (IntAct/BioGRID) [PMID 32296183, 34133714]; BCAS2 (BioGRID) [PMID 32460013]; CABP2 (IntAct/BioGRID) [PMID 32296183]; CAD (BioGRID) [PMID 32460013]; CARD9 (IntAct/BioGRID) [PMID 32296183]; CDC5L (BioGRID) [PMID 32460013]; CPSF2 (BioGRID) [PMID 34133714]; CPSF7 (BioGRID) [PMID 34133714]; CREB5 (IntAct/BioGRID) [PMID 32296183]; CRYAA (IntAct) [PMID 32814053]; CRYBA2 (IntAct/BioGRID) [PMID 32296183]; CTBP1 (BioGRID) [PMID 34133714]; CUL3 (BioGRID) [PMID 35563538]; DDX50 (BioGRID) [PMID 34133714]; DMRTB1 (BioGRID) [PMID 34133714]; EXOSC7 (BioGRID) [PMID 34133714]; EXOSC8 (BioGRID) [PMID 34133714]; FBLN1 (IntAct/BioGRID) [PMID 32296183]; FRS3 (IntAct/BioGRID) [PMID 32296183]; GAPDHS (BioGRID) [PMID 33961781].
UNKL interacts with GGPS1 (IntAct/BioGRID) [PMID 28514442, 33961781]; GIPC1 (IntAct) [PMID 32814053]; HECA (BioGRID) [PMID 32460013]; HNRNPF (IntAct/BioGRID) [PMID 32296183]; HOOK1 (BioGRID) [PMID 34133714]; HOXA1 (IntAct/BioGRID) [PMID 32296183]; KCTD9 (IntAct/BioGRID) [PMID 32296183]; KDM1A (IntAct/BioGRID) [PMID 23455924]; KLK6 (IntAct) [PMID 32814053]; KRT31 (BioGRID) [PMID 34133714]; LMO1 (IntAct/BioGRID) [PMID 32296183]; MCM4 (BioGRID) [PMID 32460013]; MGAT5B (BioGRID) [PMID 32296183]; NID2 (BioGRID) [PMID 32296183]; NTAQ1 (IntAct/BioGRID) [PMID 32296183]; PABPC1 (BioGRID) [PMID 32460013]; POLR1C (IntAct/BioGRID) [PMID 32296183]; PPP1R16A (IntAct/BioGRID) [PMID 32296183]; PREPL (BioGRID) [PMID 26186194, 33961781]; PRMT5 (BioGRID) [PMID 32460013]; PRPF19 (BioGRID) [PMID 32460013]; PSMA1 (BioGRID) [PMID 32460013]; PSMA3 (BioGRID) [PMID 32460013]; PSMA4 (BioGRID) [PMID 32460013]; PSMA5 (BioGRID) [PMID 32460013].
UNKL interacts with PSMA6 (BioGRID) [PMID 32460013]; PSMA7 (BioGRID) [PMID 32460013]; PSMB1 (BioGRID) [PMID 32460013]; PSMB3 (BioGRID) [PMID 32460013]; PSMB5 (BioGRID) [PMID 32460013]; PSMB6 (BioGRID) [PMID 32460013]; QKI (BioGRID) [PMID 34133714]; RAB26 (IntAct/BioGRID) [PMID 32296183]; RAC1 (IntAct/BioGRID) [PMID 20148946]; RBPMS (BioGRID) [PMID 34133714]; RPS28 (BioGRID) [PMID 34133714]; SAXO4 (IntAct/BioGRID) [PMID 32296183]; SMARCD2 (IntAct/BioGRID) [PMID 20148946]; SRPK2 (BioGRID) [PMID 34133714]; TFAP2A (IntAct) [PMID 24835590]; TFIP11 (BioGRID) [PMID 34133714]; TGM7 (IntAct/BioGRID) [PMID 32296183]; TOP3B (BioGRID) [PMID 35748872]; TRIM55 (IntAct/BioGRID) [PMID 31391242]; TRIM63 (IntAct/BioGRID) [PMID 31391242]; TRPC4AP (IntAct/BioGRID) [PMID 28514442, 33961781]; UBE2L3 (IntAct) [PMID 20148946]; UNK (BioGRID) [PMID 29395067].